Gene list: PIMOZIDE
Species: Homo sapiens
Database: Enrichr library DGIdb Drug Targets 2024
Set type: protein targets of a drug or compound
Resource: https://dgidb.org/

Genes (26):
AR, ATAD5, ATXN2, CBX1, CYP2C19, CYP2D6, CYP3A4, DRD1, DRD2, DRD3, DRD4, DRD5, HIF1A, HTR2A, IDH1, KCNH2, KDM4A, MAPK1, MPHOSPH8, MTOR, NPSR1, PPARD, RXRA, THPO, TP53,
XBP1
